Organism: Homo sapiens
Source: Enrichr library Virus-Host PPI P-HIPSTer 2020
Set type: human proteins that interact, or are predicted to interact, with a virus or viral protein
Resource: http://phipster.org/

Genes (32):
STAT1, UBD, FN1, EZR, SUMO1, BRCA1, IGF2BP1, VARS1, SQSTM1, PCBP2, VCAM1, SRC, MSN, ARHGEF4, DPPA5, ITGA4, TRIM28, STAT3, PCBP1, SUMO2, TARS1, UBC, HNRNPK, ELAVL1, GRB2,
SMAD3, HSPA5, RAD23B, ESR1, PFAS, SPINK6, EGFR

Gene set: Human papillomavirus type 119 transforming protein E7 (gene: E7)
